Organism: Homo sapiens
Source: Enrichr library Azimuth 2023
Set type: marker genes of a cell type
Resource: https://azimuth.hubmapconsortium.org/

Genes (9):
FCRL6, FGFBP2, KLRC1, KLRC2, LAIR2, PRSS23, PTGDR, S1PR5, TBX21

Gene set: Bone Marrow-L2-Natural Killer
